# MUCOSA

Organism: Homo sapiens
Source: Enrichr library TISSUES Curated 2025
Set type: genes or proteins expressed in a tissue or cell type
Resource: https://tissues.jensenlab.org/Search

Genes (285):
PRR5, MGAM, NCAPG2, SCN5A, SUSD2, ZNF3, PAG1, ATG5, EGR2, ZNF667, CDHR3, GOT2, LGALS9, RTL10, LPCAT3, GIMAP6, ENO1, LRRFIP2, CES3, APTX, CARNMT1, IDH1, GYS1, B3GNT6, VSIG10,
SCNN1D, ZNF30, PLCXD3, ZNF57, SUMF1, CHD8, ASAP3, PIGG, MUC12, PALB2, ROBO1, COG4, TMEM196, RNF111, NUP188, NAA25, TASP1, DDX56, TMEM134, TADA3, ATP2C2, IGFBP1, SNX7, ODAPH, DDX19A,
BANK1, NXPE2, SACS, NABP1, VIRMA, MS4A12, SLITRK6, PGM2, ILK, ETS1, SEC31A, PRDM10, MMS22L, BAG6, HKDC1, GAST, MIGA1, SLC13A1, CTNNAL1, PPP1CB, ADD3, ANKRD49, UBLCP1, LIN54, CXCL14,
CCHCR1, DENND3, NCBP3, PAEP, SEPSECS, DNAH9, PYCARD, TPM2, EGLN2, TEAD4, CERS6, MICAL2, OLFML3, CD320, NR3C1, NCR3LG1, MFSD11, ZFYVE16, AKAP9, TMEM214, DEPP1, S100A12, TMEM39A, RNF20, COLEC11,
ERLN, ZNF385B, ZRANB3, ELP6, LPAR6, MLLT6, CREB3L3, NIPBL, HHLA2, ZNF43, DGLUCY, FAM13A, ZDHHC7, WLS, SPRR3, TOR4A, SACK1E, SEC11A, DNAH11, TMED4, ST13, B3GNT3, RESF1, TCEAL6, SLC35E2B,
NHLRC2, TM4SF20, ACSL5, TMEM260, MRNIP, BCAT1, DHX35, DOCK10, TRAPPC11, LRRC41, MDM4, ARID1A, FA2H, COPA, POF1B, PPP1R11, NIPAL3, FBXL12, TMIGD1, YTHDF1, RHOF, ATP2B1, ELP3, MEPCE, UGT2A2,
PEX26, HCK, NLRP2, RNF213, HEATR6, APRT, CUL1, PMP22, CNTLN, PAQR5, LRRCC1, TRMU, CDC23, MEP1B, AP1AR, CTSE, RAB5B, CIAO1, ZNF615, GPHRA, LRRC57, AHCYL2, MFN1, PRRC2A, PPP1R14D,
TMEM170A, AP4E1, SCNN1A, ARHGEF38, LRRTM3, TMEM35A, FAM169A, ZBTB20, ZNF292, RPN1, BTNL3, THAP1, MTREX, TMTC3, CIDEB, SMIM15, URGCP, CRISP3, MUC4, GPATCH2L, LMBRD2, RASGRP3, XAF1, GSTCD, YIPF4,
IPCEF1, KRT24, CSF1, HOXB7, FZD6, CCDC80, CHGA, STRA6, CRYM, ENPP3, MICAL1, CALCOCO2, RANBP6, PYY, ABL2, DYNC1I2, HDAC11, IL17RE, SLC38A12, PPP4R3A, PRRC2C, ZC3HAV1, SFRP4, MPZ, SLC9A8,
VPS45, TP53I3, TMEM184B, MSTO1, ELAPOR1, OGT, GPATCH4, CAPZA1, TENT5C, MUC3B, TMEM106B, FAM111A, TANK, USP38, PID1, RNF186, CEACAM7, VPS35, OCIAD2, SELENOF, TERF2IP, METTL25, ARHGAP30, WDR55, ZKSCAN2,
GDPD2, FOXA3, OLFML2B, CDC42EP4, EXD2, DENND1C, STAP2, TRMO, PGPEP1, DCAF10, CREBRF, HERC6, PLA2G2A, USP48, TTC38, RNF216, RUSC1, RGS7BP, MAGI3, OSBPL8, ESR2, MARCHF1, SYTL4, ZNF280D, LCN1,
BCL11B, PARD3B, RIC8A, TCF12, P4HTM, ITGB1, DEF8, CALML4, BPIFB1, GTF3C6
